Organism: Rattus norvegicus
Source: Gene Ontology annotations
Aspect: biological process
Evidence codes: IEA electronic annotation; ISO sequence orthology; ISS sequence or structural similarity

Genes annotated directly (3):
- Ptpn2 (protein tyrosine phosphatase, non-receptor type 2): involved in, ISS; ISO
- Stap1 (signal transducing adaptor family member 1): involved in, ISO
- Trem2 (triggering receptor expressed on myeloid cells 2): involved in, IEA; ISO

GO term: negative regulation of macrophage colony-stimulating factor signaling pathway
Any process that stops, prevents or reduces the frequency, rate or extent of macrophage colony-stimulating factor signaling pathway.
Identifier: GO:1902227
Synonyms: down regulation of M-CSF signaling pathway; down regulation of macrophage colony-stimulating factor signaling pathway; down regulation of macrophage colony-stimulating factor signalling pathway; down-regulation of M-CSF signaling pathway; down-regulation of macrophage colony-stimulating factor signaling pathway; down-regulation of macrophage colony-stimulating factor signalling pathway
Parent terms: is a negative regulation of cytokine-mediated signaling pathway; is a regulation of macrophage colony-stimulating factor signaling pathway
Regulates: negatively regulates macrophage colony-stimulating factor signaling pathway
